# chromosome (GO:0005694)

Organism: Mus musculus
Source: miEAA, GO Annotations indirect mature

microRNAs (143):
mmu-let-7b-5p, mmu-miR-101c, mmu-miR-10a-5p, mmu-miR-10b-5p, mmu-miR-1192, mmu-miR-1195, mmu-miR-1199-5p, mmu-miR-122-5p, mmu-miR-124-3p, mmu-miR-127-3p, mmu-miR-129-1-3p, mmu-miR-129-2-3p, mmu-miR-129-5p, mmu-miR-139-5p, mmu-miR-149-5p, mmu-miR-15a-5p, mmu-miR-15b-5p, mmu-miR-16-5p, mmu-miR-17-5p, mmu-miR-181a-5p, mmu-miR-185-5p, mmu-miR-1892, mmu-miR-1896, mmu-miR-1907, mmu-miR-1927,
mmu-miR-1930-5p, mmu-miR-1933-3p, mmu-miR-1946a, mmu-miR-1952, mmu-miR-1953, mmu-miR-195a-5p, mmu-miR-19b-3p, mmu-miR-204-5p, mmu-miR-24-3p, mmu-miR-26a-5p, mmu-miR-290a-5p, mmu-miR-291a-3p, mmu-miR-292a-5p, mmu-miR-294-3p, mmu-miR-295-3p, mmu-miR-298-5p, mmu-miR-301b-3p, mmu-miR-302a-3p, mmu-miR-302b-3p, mmu-miR-302d-3p, mmu-miR-3058-5p, mmu-miR-3060-3p, mmu-miR-3064-3p, mmu-miR-3064-5p, mmu-miR-3065-5p,
mmu-miR-3073a-5p, mmu-miR-3074-1-3p, mmu-miR-3075-5p, mmu-miR-3082-5p, mmu-miR-3085-3p, mmu-miR-3087-3p, mmu-miR-3089-5p, mmu-miR-3090-3p, mmu-miR-3100-5p, mmu-miR-3102-3p, mmu-miR-322-5p, mmu-miR-324-3p, mmu-miR-329-3p, mmu-miR-33-5p, mmu-miR-339-5p, mmu-miR-340-5p, mmu-miR-343, mmu-miR-344-3p, mmu-miR-344c-3p, mmu-miR-344d-3p, mmu-miR-344e-3p, mmu-miR-3470b, mmu-miR-3471, mmu-miR-3472, mmu-miR-3473a,
mmu-miR-3473c, mmu-miR-3473d, mmu-miR-34a-5p, mmu-miR-34b-5p, mmu-miR-361-5p, mmu-miR-362-3p, mmu-miR-362-5p, mmu-miR-363-5p, mmu-miR-410-3p, mmu-miR-425-5p, mmu-miR-431-5p, mmu-miR-450b-3p, mmu-miR-450b-5p, mmu-miR-452-3p, mmu-miR-465a-5p, mmu-miR-465b-5p, mmu-miR-465c-5p, mmu-miR-466d-5p, mmu-miR-466f-3p, mmu-miR-466h-5p, mmu-miR-466i-3p, mmu-miR-466i-5p, mmu-miR-466j, mmu-miR-466k, mmu-miR-466l-5p,
mmu-miR-466m-5p, mmu-miR-466n-5p, mmu-miR-466q, mmu-miR-467f, mmu-miR-468-3p, mmu-miR-495-3p, mmu-miR-497a-5p, mmu-miR-503-5p, mmu-miR-5101, mmu-miR-5104, mmu-miR-5106, mmu-miR-5107-5p, mmu-miR-511-5p, mmu-miR-5120, mmu-miR-5135, mmu-miR-539-5p, mmu-miR-541-5p, mmu-miR-546, mmu-miR-654-3p, mmu-miR-665-3p, mmu-miR-668-3p, mmu-miR-669c-3p, mmu-miR-669e-3p, mmu-miR-669e-5p, mmu-miR-669g,
mmu-miR-669m-5p, mmu-miR-674-5p, mmu-miR-677-5p, mmu-miR-690, mmu-miR-694, mmu-miR-7013-3p, mmu-miR-702-3p, mmu-miR-706, mmu-miR-7078-3p, mmu-miR-709, mmu-miR-759, mmu-miR-7a-5p, mmu-miR-7b-5p, mmu-miR-804, mmu-miR-871-5p, mmu-miR-876-5p, mmu-miR-882, mmu-miR-9-5p
